Organism: Mus musculus
Source: Gene Ontology annotations
Aspect: biological process
Evidence codes: IDA direct assay; IEA electronic annotation; ISO sequence orthology

Genes annotated directly (2):
- Nqo2: involved in, IEA; ISO
- Adh4 (alcohol dehydrogenase 4 (class II), pi polypeptide): acts upstream of or within, IDA PMID:10514444

Further genes annotated to more specific terms (19):
Coq9, Coq8a, Hmgcr, Coq5, Coq3, Nqo1, Fdx2, Fdxr, Coq4, Pdss1, Ndufa9, Coq7, Coq6, Coq2, Aifm2, Ubiad1, Pdss2, Rtn4ip1, Coq8b

GO term: quinone metabolic process
The chemical reactions and pathways involving quinone.
Identifier: GO:1901661
Synonyms: quinone metabolism
Parent terms: is a ketone metabolic process
Child terms with annotated genes: ubiquinone metabolic process (19); quinone catabolic process (1); quinone biosynthetic process (16)
